ABalppappp
Caenorhabditis elegans, Alliance of Genome Resources curated wild-type expression

embryonic cell

Identifier: WBbt:0006694
Parent terms: is a embryonic cell

Genes expressed here (2):
- egl-18 (Putative transcription factor egl-18): (Nematoda Life Stage, in situ reporter) PMID:11532911
- elt-6 (Transcription factor elt-6): (Nematoda Life Stage, in situ reporter) PMID:11532911
